Organism: Homo sapiens
Source: DisGeNET, curated associations
Class: Organism Attribute

Associated genes (14):
- ADCY5 (adenylate cyclase 5): score 0.40; CTD; 1 papers
- ADRB1 (adrenoceptor beta 1): score 0.40; CTD; 1 papers
- ENPP2 (ectonucleotide pyrophosphatase/phosphodiesterase 2): score 0.40; CTD; 1 papers
- HMGA2 (high mobility group AT-hook 2): score 0.40; CTD; 1 papers
- CDKAL1 (CDKAL1 threonylcarbamoyladenosine tRNA methylthiotransferase): score 0.40; CTD; 1 papers
- LCORL (ligand dependent nuclear receptor corepressor like): score 0.40; CTD; 1 papers
- AHR (aryl hydrocarbon receptor): score 0.30; CTD; 1 papers
- CYP1A1 (cytochrome P450 family 1 subfamily A member 1): score 0.30; CTD; 1 papers
- HFE (homeostatic iron regulator): score 0.30; CTD; 1 papers
- MBL2 (mannose binding lectin 2): score 0.30; CTD; 1 papers
- PON1 (paraoxonase 1): score 0.30; CTD; 1 papers
- XRCC1 (X-ray repair cross complementing 1): score 0.30; CTD; 1 papers
- AS3MT (arsenite methyltransferase): score 0.30; CTD; 1 papers
- LINC00908 (long independently transcribed non-coding RNA 908): score 0.30; CTD; 1 papers

Disease: Birth Weight
UMLS: C0005612
